NCIH441 LUNG
Homo sapiens, Enrichr library Cancer Cell Line Encyclopedia

Set type: genes highly expressed in a cancer cell line relative to other lines
Resource: https://portals.broadinstitute.org/ccle/home

Genes (92):
- CFLAR-AS1 (CFLAR antisense RNA 1)
- FAM20A (FAM20A golgi associated secretory pathway pseudokinase)
- HOPX (HOP homeobox)
- ADGRF5 (adhesion G protein-coupled receptor F5)
- SFTA3 (surfactant associated 3)
- WFDC3 (WAP four-disulfide core domain 3)
- DNAH2 (dynein axonemal heavy chain 2)
- LOC152225
- DHRS9 (dehydrogenase/reductase 9)
- MAJIN (membrane anchored junction protein)
- LOC100505746
- SPTB (spectrin beta, erythrocytic)
- FUT6 (fucosyltransferase 6)
- NLRP12 (NLR family pyrin domain containing 12)
- SLC46A1 (solute carrier family 46 member 1)
- HMGB3P1 (high mobility group box 3 pseudogene 1)
- VSIG1 (V-set and immunoglobulin domain containing 1)
- RHBDL2 (rhomboid like 2)
- LOC100505989
- ZNF341 (zinc finger protein 341)
- MAP3K9 (mitogen-activated protein kinase kinase kinase 9)
- C6orf15 (chromosome 6 open reading frame 15)
- BTC (betacellulin)
- ATP10A (ATPase phospholipid transporting 10A (putative))
- HCAR1 (hydroxycarboxylic acid receptor 1)
- FLJ23867
- KRT78 (keratin 78)
- MUC4 (mucin 4, cell surface associated)
- LOC100127888
- KRT4 (keratin 4)
- ADGRF1 (adhesion G protein-coupled receptor F1)
- PPP1R12B (protein phosphatase 1 regulatory subunit 12B)
- B3GNT6 (UDP-GlcNAc:betaGal beta-1,3-N-acetylglucosaminyltransferase 6)
- C16orf89 (chromosome 16 open reading frame 89)
- CYP2B7P (cytochrome P450 family 2 subfamily B member 7, pseudogene)
- ENO1 (enolase 1)
- EPHX3 (epoxide hydrolase 3)
- CXCL17 (C-X-C motif chemokine ligand 17)
- STK32A (serine/threonine kinase 32A)
- KCTD5 (potassium channel tetramerization domain containing 5)
- NKX2-1-AS1 (NKX2-1 antisense RNA 1)
- VSTM2L (V-set and transmembrane domain containing 2 like)
- HCG4 (HLA complex group 4)
- CHI3L1 (chitinase 3 like 1)
- FER1L4 (fer-1 like family member 4 (pseudogene))
- TREM1 (triggering receptor expressed on myeloid cells 1)
- DOC2A (double C2 domain alpha)
- P2RY6 (pyrimidinergic receptor P2Y6)
- STEAP4 (STEAP4 metalloreductase)
- IL20RB (interleukin 20 receptor subunit beta)
- SACK1A (scaffolding CK1 anchoring protein A)
- ARHGAP27P1 (Rho GTPase activating protein 27 pseudogene 1)
- RPH3AL (rabphilin 3A like (without C2 domains))
- C4BPB (complement component 4 binding protein beta)
- SFTA2 (surfactant associated 2)
- KCNQ3 (potassium voltage-gated channel subfamily Q member 3)
- APOBEC1 (apolipoprotein B mRNA editing enzyme catalytic subunit 1)
- BLID (BH3-like motif containing, cell death inducer)
- CAPN12 (calpain 12)
- IKBKB (inhibitor of nuclear factor kappa B kinase subunit beta)
- CAPN8 (calpain 8)
- NAPSA (napsin A aspartic peptidase)
- SHOC1 (shortage in chiasmata 1)
- BTBD8 (BTB domain containing 8)
- SLC60A1 (solute carrier family 60 member 1)
- S100A5 (S100 calcium binding protein A5)
- WFDC10B (WAP four-disulfide core domain 10B)
- SLC22A31 (solute carrier family 22 member 31)
- SMPDL3B (sphingomyelin phosphodiesterase acid like 3B)
- AFDN-DT (AFDN divergent transcript)
- SFTPB (surfactant protein B)
- LOC100130894
- TMEM53 (transmembrane protein 53)
- SLC34A2 (solute carrier family 34 member 2)
- SFTPA2 (surfactant protein A2)
- CLDN9 (claudin 9)
- NKX2-1 (NK2 homeobox 1)
- ABCA4 (ATP binding cassette subfamily A member 4)
- TMEM235 (transmembrane protein 235)
- MMP9 (matrix metallopeptidase 9)
- TMPRSS2 (transmembrane serine protease 2)
- CDPF1 (cysteine rich DPF motif domain containing 1)
- PHF12 (PHD finger protein 12)
- SAMD12 (sterile alpha motif domain containing 12)
- SLAMF7 (SLAM family member 7)
- AQP4 (aquaporin 4)
- TFAP2D (transcription factor AP-2 delta)
- KDR (kinase insert domain receptor)
- TMEM156 (transmembrane protein 156)
- SCNN1A (sodium channel epithelial 1 subunit alpha)
- TDRD1 (tudor domain containing 1)
- RNF39 (ring finger protein 39)
